DCAF7
Homo sapiens, miEAA, miRTarBase mature

microRNAs (173):
hsa-miR-620, hsa-miR-4430, hsa-miR-4659a-3p, hsa-miR-6130, hsa-miR-4739, hsa-miR-6887-3p, hsa-miR-6875-3p, hsa-let-7c-5p, hsa-miR-6878-5p, hsa-miR-875-3p, hsa-miR-6770-5p, hsa-miR-6133, hsa-miR-6895-5p, hsa-miR-6795-3p, hsa-miR-494-3p, hsa-miR-16-5p, hsa-miR-4723-5p, hsa-miR-9500, hsa-miR-4287, hsa-miR-4510, hsa-miR-7106-5p, hsa-miR-6769b-5p, hsa-miR-891a-3p, hsa-miR-3672, hsa-miR-4324,
hsa-miR-665, hsa-miR-4329, hsa-miR-4701-5p, hsa-miR-6127, hsa-miR-155-5p, hsa-miR-6832-3p, hsa-miR-3155a, hsa-miR-3617-5p, hsa-miR-3190-5p, hsa-miR-3652, hsa-miR-1262, hsa-miR-27b-3p, hsa-miR-556-3p, hsa-miR-6834-5p, hsa-miR-6508-3p, hsa-miR-326, hsa-miR-1183, hsa-miR-143-5p, hsa-miR-8057, hsa-miR-1237-3p, hsa-miR-4434, hsa-miR-4755-3p, hsa-miR-3185, hsa-miR-550b-2-5p, hsa-miR-1229-3p,
hsa-miR-1200, hsa-miR-5680, hsa-miR-222-3p, hsa-miR-5190, hsa-miR-873-3p, hsa-miR-583, hsa-miR-6728-3p, hsa-miR-6764-5p, hsa-miR-6864-3p, hsa-miR-4269, hsa-miR-1270, hsa-miR-3155b, hsa-miR-1253, hsa-miR-6129, hsa-miR-6792-3p, hsa-miR-3681-3p, hsa-miR-193a-3p, hsa-miR-4716-3p, hsa-miR-4529-5p, hsa-let-7b-5p, hsa-miR-6077, hsa-miR-1915-3p, hsa-miR-2861, hsa-miR-760, hsa-miR-3175,
hsa-miR-7111-5p, hsa-miR-6890-3p, hsa-miR-6875-5p, hsa-miR-122-5p, hsa-miR-6868-3p, hsa-miR-2276-3p, hsa-miR-641, hsa-miR-3918, hsa-miR-6826-3p, hsa-miR-5006-5p, hsa-miR-2355-5p, hsa-miR-550a-5p, hsa-miR-18b-5p, hsa-miR-6748-5p, hsa-miR-4261, hsa-miR-4284, hsa-miR-3194-3p, hsa-miR-513a-5p, hsa-miR-6873-5p, hsa-miR-6794-5p, hsa-miR-548x-5p, hsa-miR-6769a-5p, hsa-miR-548f-5p, hsa-miR-1248, hsa-miR-4795-5p,
hsa-miR-4282, hsa-miR-657, hsa-miR-6823-5p, hsa-miR-6820-3p, hsa-miR-19b-3p, hsa-miR-588, hsa-miR-4799-5p, hsa-miR-4263, hsa-miR-3136-3p, hsa-miR-484, hsa-miR-4735-3p, hsa-miR-1238-3p, hsa-miR-576-5p, hsa-miR-5698, hsa-miR-670-3p, hsa-miR-4778-3p, hsa-miR-892b, hsa-miR-7-5p, hsa-miR-4685-3p, hsa-miR-6736-5p, hsa-miR-128-3p, hsa-miR-1271-3p, hsa-miR-767-3p, hsa-miR-6837-5p, hsa-miR-548p,
hsa-miR-590-3p, hsa-miR-3164, hsa-miR-4691-5p, hsa-miR-26a-5p, hsa-miR-18a-5p, hsa-miR-3616-5p, hsa-miR-6715b-5p, hsa-miR-548g-5p, hsa-miR-204-5p, hsa-miR-5693, hsa-miR-7155-3p, hsa-miR-573, hsa-miR-1304-3p, hsa-miR-193b-3p, hsa-miR-550a-3-5p, hsa-miR-4685-5p, hsa-miR-4512, hsa-miR-24-3p, hsa-miR-564, hsa-miR-4701-3p, hsa-miR-3665, hsa-miR-544b, hsa-miR-19a-3p, hsa-miR-6749-3p, hsa-miR-5691,
hsa-miR-3135b, hsa-miR-6828-3p, hsa-miR-6870-5p, hsa-miR-4683, hsa-miR-6889-3p, hsa-miR-6884-3p, hsa-miR-216a-3p, hsa-miR-6805-3p, hsa-miR-5703, hsa-miR-4516, hsa-miR-504-3p, hsa-miR-4756-5p, hsa-miR-27a-3p, hsa-miR-4659b-3p, hsa-miR-6809-5p, hsa-miR-6499-3p, hsa-miR-4252, hsa-miR-605-5p, hsa-miR-335-3p, hsa-miR-3126-5p, hsa-miR-1321, hsa-miR-548aj-5p, hsa-miR-211-5p
